SSBP2
Homo sapiens, miEAA, NPInter mature

microRNAs (108):
- hsa-miR-101-3p
- hsa-miR-106a-3p
- hsa-miR-1193
- hsa-miR-1224-3p
- hsa-miR-1231
- hsa-miR-1252-5p
- hsa-miR-1260a
- hsa-miR-1260b
- hsa-miR-1265
- hsa-miR-129-2-3p
- hsa-miR-1296-5p
- hsa-miR-130b-3p
- hsa-miR-138-1-3p
- hsa-miR-138-2-3p
- hsa-miR-139-3p
- hsa-miR-143-3p
- hsa-miR-144-3p
- hsa-miR-146b-3p
- hsa-miR-149-3p
- hsa-miR-154-3p
- hsa-miR-16-2-3p
- hsa-miR-17-3p
- hsa-miR-181a-3p
- hsa-miR-181b-3p
- hsa-miR-181b-5p
- hsa-miR-181c-3p
- hsa-miR-181d-5p
- hsa-miR-188-3p
- hsa-miR-190a-5p
- hsa-miR-1914-3p
- hsa-miR-195-3p
- hsa-miR-203a-3p
- hsa-miR-2114-3p
- hsa-miR-2117
- hsa-miR-223-3p
- hsa-miR-224-3p
- hsa-miR-24-1-5p
- hsa-miR-24-2-5p
- hsa-miR-2909
- hsa-miR-297
- hsa-miR-299-3p
- hsa-miR-302c-3p
- hsa-miR-3064-3p
- hsa-miR-30a-3p
- hsa-miR-30b-3p
- hsa-miR-30c-1-3p
- hsa-miR-30d-3p
- hsa-miR-30e-3p
- hsa-miR-3127-5p
- hsa-miR-3134
- hsa-miR-3145-3p
- hsa-miR-3148
- hsa-miR-3149
- hsa-miR-3161
- hsa-miR-3163
- hsa-miR-3173-3p
- hsa-miR-3189-3p
- hsa-miR-329-3p
- hsa-miR-33a-3p
- hsa-miR-342-3p
- hsa-miR-362-3p
- hsa-miR-363-3p
- hsa-miR-369-3p
- hsa-miR-374a-3p
- hsa-miR-374b-3p
- hsa-miR-377-3p
- hsa-miR-379-3p
- hsa-miR-380-3p
- hsa-miR-382-3p
- hsa-miR-410-3p
- hsa-miR-411-3p
- hsa-miR-424-3p
- hsa-miR-4262
- hsa-miR-4265
- hsa-miR-4277
- hsa-miR-4288
- hsa-miR-4296
- hsa-miR-4318
- hsa-miR-432-3p
- hsa-miR-4322
- hsa-miR-4328
- hsa-miR-450b-3p
- hsa-miR-466
- hsa-miR-485-3p
- hsa-miR-493-3p
- hsa-miR-507
- hsa-miR-532-3p
- hsa-miR-541-3p
- hsa-miR-543
- hsa-miR-548n
- hsa-miR-548t-5p
- hsa-miR-557
- hsa-miR-567
- hsa-miR-568
- hsa-miR-579-3p
- hsa-miR-582-3p
- hsa-miR-590-3p
- hsa-miR-603
- hsa-miR-632
- hsa-miR-6504-3p
- hsa-miR-654-3p
- hsa-miR-675-3p
- hsa-miR-770-5p
- hsa-miR-889-3p
- hsa-miR-934
- hsa-miR-942-5p
- hsa-miR-944
- hsa-miR-96-3p
